# autosomal dominant nonsyndromic deafness 73

Organism: Homo sapiens
Source: Rat Genome Database disease ontology annotations
Evidence codes: IAGP association of genotype and phenotype

An autosomal dominant nonsyndromic deafness that has material basis in heterozygous mutation in the PTPRQ gene on chromosome 12q21.

Genes annotated directly (1):
- PTPRQ (protein tyrosine phosphatase receptor type Q): IAGP from ClinVar; IAGP from OMIM; IAGP from ClinVar PMID:25741868

Identifier: DOID:0080269
Synonyms: autosomal dominant deafness 73; DFNA73; HEARING LOSS, AUTOSOMAL DOMINANT 73
Parent terms: is a autosomal dominant nonsyndromic deafness
